normal cell cycle
Schizosaccharomyces pombe, PomBase single-locus phenotype annotations

A cellular process phenotype in which cell cycle progression is normal (i.e. indistinguishable from wild type).

Identifier: FYPO:0003832
Synonyms: normal cell cycle progression; normal cell-division cycle
Parent terms: is a normal cellular process
Child terms with annotated genes: normal mitotic cell cycle (121); normal cell cycle phase (35); normal cell cycle process (137)

Genes whose perturbation gives this phenotype (1):
- chk1 (protein kinase Chk1): chk1-K38A (amino_acid_mutation, Overexpression, microscopy) PMID:11553781

Further genes annotated to more specific terms (226):
rgs1, gef1, mcm2, skb1, fhl1, rad57, mcm7, mei4, cdc3, dhc1, rad4, cig2, bqt4, rho3, nab3, ssm4, rec14, smp2, par2, spo13, cdc2, swi1, pfh1, cdc25, cut7,
rad21, rec12, smp1, spo15, meu10, nbs1, spc7, rad17, rev3, hhp2, mcm4, bgs2, rad50, pom1, thi1, cdc12, psm3, spo4, srw1, chs1, cbf11, rmn1, pat1, set2, tor2,
alp4, hhp1, meu13, clr4, spn6, rcd1, nuf2, rec11, lsk1, lig4, atf21, vps17, set1, pmk1, pfa5, cam1, cnp1, pcf1, mfr1, asf1, peg1, pdp1, atg7, rad3, pcf2,
swi6, ade6, wsp1, pfa3, cig1, smp4, bir1, cdc8, fkh1, hus5, spo5, gih35, mik1, hht1, pol1, spo14, dis1, nup132, SPOM_SPBC30B4.09, spo3, tel2, spo9, wee1, spo6, dbl1,
orc2, cdr1, clp1, cek1, wdr83, vps5, omt2, ppa1, mus81, eso1, cds1, cdc10, mek1, rec10, mcs4, pik3, bub3, spd1, mad1, dis2, pck1, klp6, klp9, tsn1, iss10,
act1, dis3, swi3, dma1, rev1, sgo1, pyp2, gcn2, omt3, apc15, tel1, orc1, rad26, myo1, sme2, liz1, pnu1, gpl1, rec8, mph1, rad51, spn7, rap1, rad54, fkh2,
srr1, cut12, prl46, cdc18, mad3, atf1, swi5, cdc13, cid13, rec7, pcn1, rqh1, dhp1, mis4, pas1, fml1, swi2, fnx1, cut1, pab1, psy1, mde2, mrc1, skp1, dmc1,
cdr2, spo2, lncRNA584, akr1, srs2, crp79, ppa2, rad9, sad1, dcn1, nif1, rtn1, dsk1, rif1, spo20, yox1, blt1, mcp6, rec27, mto1, isp3, rdh54, pkl1, sgo2, swi10,
dnt1, gef2, mre11, mad2, apc14, spn2, cut2, ctp1, wis4, end4, dfp1, top3, cdc20, csi2, rad52, SPOM_SPBC409.08, spn5, hop1, fin1, crb2, rad55, cut8, res2, ssb1, ppa3,
ste11
